Set: Kienbock's disease
Species: Homo sapiens
Database: Enrichr library Rare Diseases AutoRIF Gene Lists
Set type: genes associated with a disease
Resource: https://amp.pharm.mssm.edu/geneshot/

Genes (104):
- BAD (BCL2 associated agonist of cell death)
- POLE (DNA polymerase epsilon, catalytic subunit)
- NGF (nerve growth factor)
- TNFRSF11A (TNF receptor superfamily member 11a)
- IL1B (interleukin 1 beta)
- ABCB1 (ATP binding cassette subfamily B member 1)
- NFATC1 (nuclear factor of activated T cells 1)
- TG (thyroglobulin)
- HGF (hepatocyte growth factor)
- CD68 (CD68 molecule)
- MALL (mal, T cell differentiation protein like)
- HIF1A (hypoxia inducible factor 1 subunit alpha)
- CYP3A4 (cytochrome P450 family 3 subfamily A member 4)
- FGF2 (fibroblast growth factor 2)
- COIL (coilin)
- VWF (von Willebrand factor)
- KY (kyphoscoliosis peptidase)
- CAST (calpastatin)
- EGFR (epidermal growth factor receptor)
- BMP2 (bone morphogenetic protein 2)
- SOST (sclerostin)
- CAD (carbamoyl-phosphate synthetase 2, aspartate transcarbamylase, and dihydroorotase)
- MSC (musculin)
- FAS (Fas cell surface death receptor)
- APOA1 (apolipoprotein A1)
- CD14 (CD14 molecule)
- RUNX2 (RUNX family transcription factor 2)
- CYP3A5 (cytochrome P450 family 3 subfamily A member 5)
- CYP19A1 (cytochrome P450 family 19 subfamily A member 1)
- APOB (apolipoprotein B)
- TLR4 (toll like receptor 4)
- MSX1 (msh homeobox 1)
- RHO (rhodopsin)
- COL1A1 (collagen type I alpha 1 chain)
- REN (renin)
- CRP (C-reactive protein)
- ACD (ACD shelterin complex subunit and telomerase recruitment factor)
- NUMB (NUMB endocytic adaptor protein)
- KIT (KIT proto-oncogene, receptor tyrosine kinase)
- PTS (6-pyruvoyltetrahydropterin synthase)
- CCL5 (C-C motif chemokine ligand 5)
- TNFRSF11B (TNF receptor superfamily member 11b)
- DKK1 (dickkopf Wnt signaling pathway inhibitor 1)
- MARS1 (methionyl-tRNA synthetase 1)
- SRC (SRC proto-oncogene, non-receptor tyrosine kinase)
- ACP5 (acid phosphatase 5, tartrate resistant)
- ARC (activity regulated cytoskeleton associated protein)
- CCL2 (C-C motif chemokine ligand 2)
- TTPA (alpha tocopherol transfer protein)
- MTOR (mechanistic target of rapamycin kinase)
- HP (haptoglobin)
- TGFB1 (transforming growth factor beta 1)
- WNT3A (Wnt family member 3A)
- CD34 (CD34 molecule)
- IL17C (interleukin 17C)
- C3 (complement C3)
- INHA (inhibin subunit alpha)
- C2 (complement C2)
- PCNA (proliferating cell nuclear antigen)
- MSN (moesin)
- ANG (angiogenin)
- IL10 (interleukin 10)
- EGF (epidermal growth factor)
- VIP (vasoactive intestinal peptide)
- MCC (MCC regulator of Wnt signaling pathway)
- NOS3 (nitric oxide synthase 3)
- EPO (erythropoietin)
- BCR (BCR activator of RhoGEF and GTPase)
- BCL2 (BCL2 apoptosis regulator)
- TNF (tumor necrosis factor)
- TNFSF11 (TNF superfamily member 11)
- EFS (embryonal Fyn-associated substrate)
- VEGFA (vascular endothelial growth factor A)
- SRI (sorcin)
- SCT (secretin)
- TRO (trophinin)
- POMC (proopiomelanocortin)
- CCK (cholecystokinin)
- BMP7 (bone morphogenetic protein 7)
- MOK (MOK protein kinase)
- CFP (complement factor properdin)
- GAN (gigaxonin)
- MTHFR (methylenetetrahydrofolate reductase)
- TLE5 (TLE family member 5, transcriptional modulator)
- ACR (acrosin)
- ATM (ATM serine/threonine kinase)
- APC (APC regulator of Wnt signaling pathway)
- FH (fumarate hydratase)
- COL2A1 (collagen type II alpha 1 chain)
- SERPINE1 (serpin family E member 1)
- PAM (peptidylglycine alpha-amidating monooxygenase)
- CASP3 (caspase 3)
- PTH (parathyroid hormone)
- CD4 (CD4 molecule)
- MMP2 (matrix metallopeptidase 2)
- CYP2C8 (cytochrome P450 family 2 subfamily C member 8)
- MARCO (macrophage receptor with collagenous structure)
- PRKN (parkin RBR E3 ubiquitin protein ligase)
- IL6 (interleukin 6)
- BAX (BCL2 associated X, apoptosis regulator)
- ADM (adrenomedullin)
- SCD (stearoyl-CoA desaturase)
- CXCL12 (C-X-C motif chemokine ligand 12)
- SARS1 (seryl-tRNA synthetase 1)
